microRNA set: cellular response to interleukin-17 (GO:0097398)
Species: Rattus norvegicus
Database: miEAA, GO Annotations indirect mature

microRNAs (7):
rno-miR-124-3p rno-miR-146a-5p rno-miR-17-5p rno-miR-203a-3p rno-miR-30c-1-3p rno-miR-98-5p rno-miR-9a-5p
